Gene list: dab2ip
Organism: Homo sapiens
Source: Harmonizome dataset GeneRIF Biological Term Annotations
Set type: biological term
Association: gene-biological term associations from literature-supported statements describing functions of genes
Measurement: association by literature curation
DAB2 interacting protein. DAB2IP is a Ras (MIM 190020) GTPase-activating protein (GAP) that acts as a tumor suppressor. The DAB2IP gene is inactivated by methylation in prostate and breast cancers (Yano et al., 2005 [PubMed 15386433]).[supplied by OMIM, May 2010] (NCBI Entrez Gene Database, 153090)

Genes (8):
- AKT1 (AKT serine/threonine kinase 1)
- AR (androgen receptor)
- DAB2IP (DAB2 interacting protein)
- EZH2 (enhancer of zeste 2 polycomb repressive complex 2 subunit)
- KRAS (KRas proto-oncogene, GTPase)
- MAP3K5 (mitogen-activated protein kinase kinase kinase 5)
- PIK3CG (phosphatidylinositol-4,5-bisphosphate 3-kinase catalytic subunit gamma)
- TP53 (tumor protein p53)
